Organism: Homo sapiens
Source: DisGeNET, curated associations
Class: Disease or Syndrome

Associated genes (5):
- CYP7B1 (cytochrome P450 family 7 subfamily B member 1): score 0.30; CTD; 1 papers
- TECPR2 (tectonin beta-propeller repeat containing 2): score 0.30; CTD; 1 papers
- MFN2 (mitofusin 2): score 0.30; ORPHANET; 0 papers
- PQBP1 (polyglutamine binding protein 1): score 0.30; CTD; 1 papers
- PNPLA6 (patatin like domain 6, lysophospholipase): score 0.30; CTD; 1 papers

Disease: Hereditary Autosomal Dominant Spastic Paraplegia
UMLS: C0751602
